# NCI-H1770

Organism: Homo sapiens
Source: Harmonizome dataset Klijn et al., Nat. Biotechnol., 2015 Cell Line Gene Mutation Profiles
Set type: cell line
Association: gene-cell line associations by mutation of gene in cell line
Measurement: single nucleotide polymorphism by microarray

disease: neuroendocrine carc- cinoma; non-small cell lung cancer (lung primary) (Cell Line Ontology, CLO_0008017)

Genes (451):
ABCC8, ACACA, ACAD10, ADAR, ADGRL1, ADGRL2, ADGRL3, ADGRV1, AFMID, AGFG2, AGL, AKAP8, AKNA, ALG5, ALMS1, AMER1, ANK2, ANKFY1, ANKRD46, AP4S1, APLP1, AQR, ARHGAP23, ARHGAP29, ARHGAP5,
ARHGAP9, ARHGEF11, ARID1B, ARMC5, ARMC9, ARMCX3, ARRB2, ASCC2, ASIC4, ASPSCR1, ASXL3, ATG2A, ATP6V1C1, AUTS2, B3GALT1, BAP1, BAZ1A, BCAR3, BLTP3A, BORCS5, BTF3L4, C19orf47, CAB39L, CABIN1, CACNA1B,
CACNA1C, CACNA1E, CACNA2D1, CADM4, CAPN2, CARD19, CARINH, CATSPERG, CBLB, CC2D1B, CC2D2A, CCDC174, CCDC88B, CCPG1, CDC42BPA, CDC45, CDH11, CDH15, CDH24, CDK8, CECR2, CEL, CEP295, CEP350, CFAP77,
CFP, CHD1, CHD7, CHUK, CIAO1, CLDN12, CLGN, CLHC1, CLSTN2, CMTM3, CNTNAP5, COL1A1, CPLX3, CPNE7, CREB3L1, CREBBP, CRHR1, CRYZ, CTIF, CTNNA2, CTNND2, CUL1, DAAM1, DAGLA, DAPK3,
DCAF11, DGCR8, DHX35, DICER1, DIDO1, DISP3, DLG2, DLK1, DMWD, DMXL1, DNAI4, DNAJC10, DOCK10, DOCK7, DPP6, DPP7, DPP8, DRGX, DUSP23, DYNC1LI1, EIF2AK4, EIF4G2, ELAC1, ELFN1, ELL,
ENAH, EPHB3, ERC2, ERF, ESS2, EXD2, EXD3, EXOC3L1, FAM111B, FAM120B, FANK1, FBN1, FBXO17, FBXW9, FCGRT, FDX1, FGFR4, FIGNL1, FKRP, FMNL2, FOXP1, FPGT-TNNI3K, FRAS1, FYRD1, GAB2,
GABRG2, GALNT1, GARNL3, GAS2L3, GATAD2B, GDF10, GEMIN5, GP1BA, GPR158, GPRC5B, GPRIN1, GRIA4, GRID2IP, GRIN2D, GRK5, GSTT1, GTF2F1, GTF3C5, GTSE1, HAGH, HAUS5, HBP1, HELQ, HELZ2, HMGCL,
HMOX2, HSPG2, HUNK, IFNLR1, IFT38, IGDCC3, IGSF9, IL17RC, IL27RA, INTS3, INTS7, IPO11, IRF1, JRK, KATNIP, KCNB2, KCNC1, KCNH8, KDM3B, KDM4C, KDM7A, KHDRBS1, KHK, KIAA0586, KIF13B,
KIF14, KIF19, KIF3B, KLHDC1, KMT2A, KRIT1, LARP6, LHX2, LIMD1, LRBA, LRP1, LRP1B, LRP6, LRRC26, LRRC8A, LRRCC1, LRRN3, LUC7L, MACF1, MAGI3, MAN2B1, MANEAL, MAP1S, MAP3K14, MAP7D1,
MAPK11, MCM3, MED13, METTL16, MGAT3, MGAT4C, MGAT5B, MICOS13, MOB3B, MON2, MPST, MRE11, MRTFA, MTCL2, MUTYH, MYO9A, MYT1, MYT1L, NAA15, NAGA, NAMPT, NAPG, NCKAP5L, NCOA3, NEK9,
NFATC3, NFATC4, NIM1K, NISCH, NOL4, NOTCH1, NOTCH2, NOX4, NQO2, NRG3, NRXN1, NUMBL, NUP205, OCIAD2, OCRL, OSBP2, PALB2, PAXIP1, PC, PCBP3, PCNX3, PDIA2, PGAP6, PHF2, PHLPP2,
PIAS3, PITPNM1, PLCXD1, PLXNA4, POGZ, POLL, POMT1, PPP1R15A, PPP6R1, PRKDC, PTEN, RABEP1, RB1, RBFOX1, RBM26, RBP1, RC3H2, RELN, RETSAT, REXO1, REXO2, RGS3, RIBC2, RIF1, RIMS2,
RLF, RNMT, ROCK1, RPH3A, RPL18, RPS6KC1, RTN3, RUSC2, RWDD2B, SACK1H, SAV1, SCN3A, SDK1, SEC16A, SEC31A, SEMA3A, SEMA5B, SENP7, SERPINH1, SETD1A, SETD2, SETD3, SEZ6, SFI1, SIK3,
SLC17A7, SLC22A15, SLC24A5, SLC27A3, SLC35A3, SLC35D3, SLC38A10, SLC4A11, SLC5A6, SLC66A1, SLC6A19, SLC8A1, SLC9A8, SLIT3, SMG8, SMOX, SMPD2, SMPD3, SNAP25, SNX19, SPAG5, SPIN4, SRCAP, SRCIN1, SRPX,
SRRM4, SSC5D, SSH3, SSPOP, ST6GALNAC6, STK32A, STON2, SUCLG1, SYCP2, SYMPK, SYNE2, SYNM, SYT2, SYT5, SZT2, TAB1, TAF1A, TAF1C, TAOK3, TARS3, TASOR2, TASP1, TBC1D9, TCF7L2, TDP1,
TENM2, TENM3, TFR2, THOC2, TIAM2, TIPARP, TLN1, TMEM106C, TMEM108, TMEM214, TMEM222, TNNI3K, TNPO3, TNRC18, TNRC6B, TNS1, TP53, TPM1, TRAF1, TRIO, TRIP11, TRMT1, TRMT10A, TRPA1, TSC22D1,
TSFM, TTC28, TTC7A, TTI1, TTLL1, TWF2, UBQLN4, UBR5, UFL1, UNC13B, UNC80, URB1, URB2, USP20, USP35, VARS1, VLDLR, VPS13B, VWA5B2, WDR7, WDR90, WNK2, ZBED4, ZC3H13, ZC3H14,
ZC3H4, ZFHX2, ZFP36L2, ZFP64, ZFYVE1, ZHX3, ZNF101, ZNF213, ZNF217, ZNF264, ZNF326, ZNF33A, ZNF343, ZNF415, ZNF444, ZNF460, ZNF461, ZNF467, ZNF501, ZNF616, ZNF629, ZNF74, ZNF804A, ZNF839, ZNHIT6,
ZYG11B
